# NUP37

Organism: Homo sapiens
Source: miEAA, miRTarBase mature

microRNAs (41):
hsa-miR-6832-3p, hsa-miR-544b, hsa-miR-513c-3p, hsa-miR-3161, hsa-miR-4732-3p, hsa-miR-193b-3p, hsa-miR-345-3p, hsa-miR-8485, hsa-miR-3657, hsa-miR-548c-3p, hsa-miR-5011-5p, hsa-miR-4789-5p, hsa-miR-603, hsa-miR-130b-5p, hsa-miR-125a-5p, hsa-miR-190a-3p, hsa-miR-3606-3p, hsa-miR-3915, hsa-miR-6809-3p, hsa-miR-4768-5p, hsa-miR-4773, hsa-miR-125b-5p, hsa-miR-6833-3p, hsa-miR-4753-3p, hsa-miR-1200,
hsa-miR-4319, hsa-miR-580-3p, hsa-miR-1277-5p, hsa-miR-3919, hsa-miR-3928-3p, hsa-miR-4324, hsa-miR-10a-5p, hsa-miR-3941, hsa-miR-4669, hsa-miR-5582-3p, hsa-miR-362-3p, hsa-miR-3925-5p, hsa-miR-513a-3p, hsa-miR-670-5p, hsa-miR-329-3p, hsa-miR-4251
